Organism: Homo sapiens
Source: Harmonizome dataset COMPARTMENTS Text-mining Protein Localization Evidence Scores (part 2 of 2)
Set type: cellular component
Association: protein-cellular component associations from automated text-mining of biomedical literature
Measurement: association by text-mining

Genes, continued:
AKT3, IRAK4, RPS4X, YIPF1, HCRT, DAND5, OPA3, RAP1GAP, PEX26, PCSK7, PLCG2, GATA2, TRPA1, RPL30, MOCS2, RER1, SELENOK, PTH1R, CCKBR, CIDEB, GMPS, CPN1, UBA1, NUP98, BIRC7,
RAPGEF4, EFNB2, CLDN5, CHMP5, ALDH5A1, APLP1, USF2, IFNA17, ADGRL1, NEUROD1, PAX6, TNFRSF14, RCVRN, DCXR, KCNE1, CEP135, PITPNA, GLUD2, TRAP1, ELF3, GGA2, BCL3, GBE1, DAD1, OAZ1,
ANKRD2, RGPD3, AHNAK, SLC9A9, IRF9, LY9, SRPX2, RAPGEF1, MYO1B, LUM, ACYP2, CDKN1C, CCDC62, SLC1A5, SEC31A, SNX5, ACYP1, MAN2A1, STT3A, RHAG, RNF31, EPHA2, RHCE, TSN, SEC24D,
ZFYVE9, BBS2, SLC10A1, GNS, EIF3E, TRPV2, UPK3A, RBP3, BORA, CAPN7, ITGAE, INPP5D, LTA, STARD4, CHPT1, PON2, OSTM1, NRP1, GTF3A, FARS2, ADCY8, ACTC1, GRB7, TFAP2A, SEPTIN11,
HMX1, SELENBP1, TBX1, MAP1LC3A, IGFBP1, RAB7A, ITGB1BP1, PRKAG2, SAA1, RAP1B, PRKG1, KLK7, NRDC, GABARAPL2, GATA3, TRPM4, SCN5A, GYG1, EIF4EBP2, PTPRR, NPHS2, HSPG2, CAMK1, CHMP1A, ALCAM,
GDAP1, FOXL2, MTCH2, CEPT1, TEF, CYP4A11, SLC25A1, STX17, HNF1A, ECHS1, MYL3, LIPT1, PTPRB, ACP5, PACS1, MAGOH, SULT2B1, NR1H3, ACSS1, PHF20, AGAP2, PRM1, PARG, SSTR2, SLC16A7,
MYOM1, GOLGA2, NARS1, CCT5, FABP9, CTNNBIP1, AK3, GSTZ1, AKR7A2, ORMDL3, RFK, PGLS, PAIP2, COQ7, IFITM1, SECISBP2, SSTR3, CLDN4, GRB10, CIAPIN1, CYP27A1, EXTL3, SYNM, CD244, SLC40A1,
GTF2I, HHAT, UMPS, MUTYH, ENTPD2, PARN, PAX5, CFL1, CD248, PDZK1, ARG1, TK2, MYOZ1, CPEB2, ADRA2A, MYF5, IKBKE, FXR1, BICD1, ACTN1, ARHGAP45, DNAJB6, GOLIM4, PCBD1, ROS1,
CORO1A, SEC23A, RUNX1, NR0B2, NUP62, VPS39, DPYSL2, ATG10, DPT, BDH2, COX10, PVR, PGAM5, ROCK1, MATN3, LILRA6, RPS15A, S100P, DCN, CHDH, SDHAF2, HDGF, MCL1, LMNB1, CNOT8,
IGKV3-20, EPB41L2, AFG3L2, SUMF1, EFS, TDRD1, PACSIN1, RPS6KA3, PEX7, GPC1, GCLM, TAS1R3, CTBP2, MAGOHB, PPARGC1B, GART, NMD3, FBXW7, PLBD2, HMOX2, PRKCA, CHM, CARD9, GPAT3, CCS,
NOX5, B4GALT1, CWC15, ATP6V1B1, SH3GLB1, CACNA1B, ELAVL4, CFH, TNNI1, HOMER1, ARNT, NEBL, RNGTT, EXT1, RAB5B, SLC9A5, ACAP1, GRAP2, MGLL, KCNJ4, OSTC, PRDM16, MON1A, CGN, MLF1,
KSR1, AMBP, FCER1A, CDH17, HAL, YWHAG, KCNJ10, CDAN1, PAEP, FKRP, SYNPR, TGS1, HLCS, PCBP1, DEFB4A, ADGRV1, MDK, FKTN, WIPI2, FOLR1, MAGEA3, TRAK2, MEN1, APBA3, TCL1A,
FLII, AASDHPPT, DIS3, NOC2L, MGAT1, MARS1, MYOCD, CETN2, ITGA5, S100A7, GLRA2, ATF2, ARHGEF12, PKP1, UFM1, EIF3G, DBT, DPP8, PDIA5, CSE1L, RPS25, GLRXP3, MACF1, BBS1, ARF4,
LPCAT3, NSG1, ARSL, NOTCH2NLA, DCSTAMP, NMU, SUMO2, SPN, SLC2A12, MAN2C1, ADAM15, HRH2, NANOS3, UPF2, SRRM2, GOLGA5, PRKCSH, APOL1, MSLN, HMGCL, SUMO1, ABCB9, TRMU, CAPN1, AMH,
KLRB1, THTPA, REEP5, ESCO2, WDR77, RPLP1, ATRN, PSMD4, TPM2, COG7, SCNN1A, SCAI, SMN1, AIP, KPNA3, GAD1, RPS11, STYK1, RIPK3, AATF, NRCAM, MYO1C, IL2RG, XAF1, VAC14,
PGM3, IL6ST, SYNCRIP, PLCB1, RPS21, ASPSCR1, ANOS1, HLA-DRB4, ZNF79, MBOAT2, TANK, TFEC, ADRA1B, CPSF3, MYCBP, DOK7, IL17A, TIAM1, NFATC2, RPS27, EXOSC4, MARCHF6, SRR, BTRC, ITGAV,
PDXP, CA10, NAPSA, ELOVL4, ESD, TRIP11, DGKD, SLC25A10, PLA2G7, AKR1B10, RBP4, TFPI, CLDN11, DKK3, TARS2, CREM, TFDP3, TLN1, FOSB, HAP1, ZC3HAV1, TOX, RPL35, WASL, RIOK2,
FBN2, CCKAR, APBA2, XPOT, B3GALT4, TRIP10, GP1BA, NOTO, AP1M1, BDKRB1, RUBCN, SLC8A2, RAD51, SLC3A2, NAGS, CREB3L1, CD72, BTF3, CCNE1, FTMT, ATXN1, PDS5B, NELFCD, ZW10, ANXA3,
SLC35B2, SOX17, PLTP, RPS23, CDS2, AICDA, ASMT, NDRG2, DGKA, BCKDHB, CACYBP, OR10A4, VPS33B, SNX3, GADD45B, BRIX1, DYNC2H1, NFASC, GCGR, KHSRP, NCOR1, BLMH, DOCK1, RAB22A, PNN,
STARD13, SCAMP1, ANGPTL4, SPHK2, NDUFA9, ATP5F1A, DMTN, CCNA2, RIN1, DCX, SLC30A5, SIGLEC7, CAND2, HPN, NDUFB9, KPNB1, HRH1, IPO13, PIGP, STXBP2, SGCA, VAMP7, APOLD1, HSPA2, MYPN,
TMOD1, PCDH8, CHRD, DNPEP, HDAC2, SYPL2, GNB1, GPR176, PDXK, RPL23, ACSL4, DAPK1, RPL37, RAB25, HLA-DQA1, RPL24, AK5, AOC2, SPART, FBP2, LIG1, CXCL13, KCNQ2, NFU1, RPL41,
PITPNM1, SACS, DSC3, PHLDA1, PTK6, RPL26L1, CISD2, GIT1, FANCA, CRELD2, GNAT3, PSENEN, GRIP2, OLIG2, COG2, LYPLA1, TFR2, NTRK1, PDP2, APBB2, HMGB2, F9, TDH, APLNR, LIG4,
ABCA4, FCER2, BMP15, CCL21, SLC25A12, EIF4A2, PLSCR3, DFFB, AQP11, KIF11, ATAD3A, FA2H, CLC, PUM2, GCN1, PAIP1, ATG4C, SEPTIN8, RBPJ, OPN3, MSMB, KLKB1, ABCC4, SERPINF2, GJD2,
TIMELESS, BRWD1, MTO1, TIMP3, TEK, PCMT1, AQP7, CDC14A, ATP6V1H, NUDC, RAB13, LMF1, MMP25, EGLN3, LRSAM1, NDST1, TEAD2, EIF3K, PLK2, SUMO3, CTBP1, WWTR1, LYVE1, CDH13, TCN1,
MVD, WNT3, SIGLEC9, GLYAT, TNFRSF21, ERLIN2, KIR3DL1, PRCC, SLC24A5, PDLIM7, MC4R, EIF4A3, MAPK4, SFTPD, RAPGEF3, IGF2BP1, CKAP5, ETV6, BEST1, NOTCH2, ATP2B3, METTL13, TMED10, STK38, MARCHF5,
ITGA6, CDH11, STAB1, ARHGAP18, CST6, GABPB1, KIRREL1, BMX, GATM, BAG4, SLC26A2, CYP2C8, GPR37, JAG2, POU2F3, CHRFAM7A, GJA8, CEACAM5, MAEA, BNIP1, DST, CTSF, CA11, CD151, CXCL2,
PPP1R1A, MRPL58, NOB1, HAT1, DCD, CRMP1, NUCB1, EIF4H, RANGAP1, STX1B, CD37, PTPRA, PRIMA1, FAF2, FCGR3A, VPS33A, NDUFV2, NCR1, LGR5, ROCK1P1, CCN1, ID3, RSF1, TXNL4B, BMPR2,
PAX3, CAMK4, GZMH, NR5A1, IFIT1, SULT4A1, BTG2, TNFRSF12A, PRCP, PSAT1, MGMT, NAA50, GP5, PLAA, GMPR2, GJA5, SLC31A1, P2RX1, MACROH2A1, PIK3R1, CCT7, LY75, SPINK1, UNK, PACSIN3,
SCX, FZD4, MAST4, DBN1, UPP1, NDUFV1, TRHR, SMPD3, NUPR1, HLA-DPB1, HCN2, KCNK9, CREB3, CD164, COG1, GPR152, TCEA1, VIL1, MYF6, EPHA4, CCT6A, CCT3, CRYGS, SIGLEC8, STMN2,
PDX1, PGPEP1, TRAPPC9, NPC1L1, ADCY1, ALYREF, NDEL1, OMA1, KIF3A, NUP88, FER, TOMM7, RPL18, MFSD8, GDI1, PCYT2, COIL, DHPS, ZKSCAN7, VPS18, AKAP12, SERPINB2, CRKL, RPS29, TIGAR,
PITX1, ABCA2, EIF1AX, FERMT2, HACD3, RILP, CRADD, RPL39, ENPP1, ISYNA1, IDI1, SYPL1, FRZB, HERPUD1, ARHGDIB, CYTH2, LHFPL5, RASD1, UROS, BMF, GAS6, APH1A, SNX6, SCAMP2, DAP3,
WNT2, CERS2, ADO, MMAA, PEX11B, NAPG, ABCG4, BRCA2, FBL, CCL18, RCN1, SPAG1, CLGN, DNPH1, P2RX4, DISC1, DLG4, POLK, TUFM, NDUFS1, PDE1A, PTN, CPT1C, TRAPPC10, SPTBN2,
NFATC4, CXCR3, CHIA, SLPI, EXT2, ATP2C2, IGBP1, ATP6V0B, REM1, MDM4, SLC9A7, TBX5, COPB1, ATG101, ATG9A, EIF4A1, SELENON, CNGB1, SLC16A1, G0S2, NMB, DYNC1LI1, ATP6V0D2, SLC3A1, SHC3,
GRHPR, KMO, SMOX, UBR5, SEC24C, COX8A, H2AZ2, PSMB4, CALCRL, RBX1, SERPINB9, SLC25A37, ASCC3, ACSS3, RAB5C, SNRNP40, MYOZ2, IRF5, PIP5K1C, ECE2, POLL, SLAMF1, COG5, YWHAH, PLCB3,
LAPTM4B, HYLS1, BLVRA, GATA6, ADCY3, SLITRK1, CIRBP, REG3A, SLC37A1, UQCRC2, MIPEP, PCDH15, DMBT1, NCK1, PACSIN2, TRO, APOA2, DEDD, CPA1, RIMS2, DHTKD1, OXT, PLXNB1, DGCR8, SEC14L2,
SHD, YRDC, ARL6IP5, SHKBP1, ARHGAP35, AAK1, MSRB3, EFNA5, PTPRJ, TIAL1, RAB3IL1, MYLK3, ERCC1, NANOS1, PTDSS1, MRI1, NMNAT3, RAB17, TGFBI, RAB31, PARVA, UBL4A, CYP4A22, NRGN, NLN,
VIPR1, CIITA, ATP8A1, CYP2A13, PTPN9, SIK2, THRB, MYO1E, MAT2A, FXYD3, LGALS7B, C19orf48P, CD1E, NOG, ANKRD27, GPX7, MYH11, GLI2, TMPRSS11D, SOS2, DCPS, SNPH, VAV2, SIAH2, TPD52,
ETHE1, TXNL1, IPO5, BNIP2, PALLD, DUSP1, TCAP, SH3KBP1, ABCB4, ARFRP1, KLK8, ECT2, ELAC2, KLRG1, IRF4, LAD1, LTB4R, ACSL3, KIR2DL2, TCHH, MT3, DVL3, PACS2, GADD45G, CNPY3,
VPS8, VSX2, GNPDA1, EHD3, IBSP, LIAS, POU3F4, CMPK1, DR1, EPS8, FFAR1, CAVIN1, SRSF10, ETFB, MMP11, NRIP1, TXNRD3, ATF5, H2AB1, ADD2, DAZ1, IZUMO1, ANXA11, TRPC7, TSR1,
NDUFS2, SLC25A18, BLNK, GET4, SYNPO, H2AJ, NEK2, H2AC14, H2AC7, IGLV2-8, FOXG1, ETNK1, H2AC17, H2AC12, ELF2, PTPMT1, AKAP17A, ELOVL1, TAB1, HCFC1, NNMT, LEMD3, H2AC11, SRSF3, RASA3,
HPCA, NEDD1, MSX2, CDON, HMMR, MC2R, MAPRE2, MIER1, POU5F1B, SNX4, RFXANK, MACROH2A2, SP100, CNTN2, HIVEP3, SEMA4D, RPL34, H2AC8, H2AC4, PTPRN2, ISL1, NEU4, EDEM3, MMRN1, DSCAM,
RPL7P32, DDX25, S100A13, CAMLG, ANP32A, DPYSL5, GLIS2, FAH, ADCY7, ASAH2, SART1, DDX24, PER3, CLEC4A, HTR1A, PAPSS2, EIF1AY, RBBP9, SLC38A2, GFM1, PI4K2A, MAPK11, MAPK7, GPR143, PRND,
BMP7, BCAM, ADCY5, LITAF, WNT10B, HACL1, PDCD6IP, MIR21, CERS1, TOMM5, HEPH, ESPN, GKN2, H2AB2, GAN, ACOT2, FYB1, RGMB, YJU2B, LIM2, TNK2, HCN1, SERPINA7, RAB33B, MEF2D,
IL1R1, NCF2, FTO, GRB14, KIF23, MUL1, CNOT1, RAD52, MAPRE1, DDX5, RPS26P6, NOXA1, F12, ABCG8, RUFY1, UBIAD1, ADRA1A, ZFR, TP73, SERPINB3, PHF1, NPAS4, CAPRIN1, GARS1, CYP17A1,
CDK11A, PIGN, VPS54, SMCP, HNRNPL, HNRNPU, PSMA7, SLC35A3, LGALS3BP, GSTO1, FABP7, HSPB2, CYP2C19, E2F1, ABCB10, NAA10, WWP1, TRAPPC2, ECH1, CERS6, LIMK1, SCN10A, MCRIP2, SCARF1, LSP1,
TAF8, CD28, MINDY3, RASGRP1, HYAL1, PYCR2, TIMM13, TWIST1, LSM4, IL15, IGF2BP3, THRSP, NECTIN2, DDX41, ENPP3, KCNN3, SESN2, YBX2, TSNAX, CCL8, KLK10, DHX38, OVGP1, SPTLC2, GLI3,
ITSN1, CLDN3, IFNGR1, WDFY2, FEV, SDCBP, TOMM34, SELENOM, SP7, SLC1A1, ADCY4, GALNT12, BDP1, GABBR1, DIAPH1, CYS1, DNAJC3, PYCR3, NUMBL, PEX5L, DAZ2, TRIM32, UCHL3, PPRC1, LMBRD1,
SLC25A13, UBR1, TTF1, CDR2, TKFC, HPS5, CIAO1, COG4, MINK1, AUP1, RGS7, SFRP1, STAMBP, CLEC7A, MARVELD2, CR2, ABCG5, RPLP2, PRMT3, ADAMTS2, RANBP9, SHPK, EGLN2, PLS3, DGKZ,
CLEC1B, PBX1, IRAK2, ACOT8, RPL13, TUBB, POU5F1, SURF4, ZFYVE26, CYB5R5, XRCC1, NDUFB8, APOD, MECP2, KRT84, TCOF1, CDC34, ARL2, UGT2B11, FHL1, ABCD4, PRIM1, MAEL, ZBTB16, DYM,
TNPO3, TMEM106B, RGS2, MTRR, KIF1B, HLA-DQB1, JPH1, GH2, GRM2, NFKB2, LIN7A, SSTR4, MARCHF8, PTOV1, ACSBG1, DDX1, EDEM2, SPTLC1, REEP1, PSIP1, IMMP2L, LAPTM5, CES2, NAGK, CNN1,
BYSL, NDUFS8, SLC9A2, ZNF644, ITCH, TCF4, CEP164, OSMR, FANCD2, EEFSEC, SLC6A2, TOP1MT, TBPL1, FAT1, RPL31, MTRF1L, ADCY9, CLMP, RESP18, ACBD3, SLC27A4, TLK2, INPPL1, MAL2, ALDH18A1,
PAQR3, EHD2, DRD4, FLT4, IL31RA, CLCN6, MRC2, BRAP, CLEC2A, P2RY6, TENT4A, HEBP1, PIF1, MRTFA, SHF, CCR1, SCNN1B, HOPX, NCBP2, EPG5, CD226, CD2BP2, PTPN14, TNFAIP3, APOC2,
S100A12, SEPTIN3, LAMB2, MMP12, MADD, CRTC2, CYP4F2, HLA-F, HCG4P11, BPIFA2, COL1A1, ST6GAL2, CGA, APOA5, PDIA2, CYB5R4, ZMPSTE24, UGT2B10, NHS, BACE2, SLC2A8, RAB8B, ATF1, MAP4K2, ROMO1,
GDF5, PDHA2, UGT2B15, MT1A, SPEG, LIPG, PIN4, FGF4, VPS26A, EML4, CHMP4C, OPRK1, TARP, AURKA, AP2S1, PHF12, TRPM3, POFUT1, LAX1, RPS4Y1, CNTNAP1, UXT, MMP20, COQ6, MKKS,
SGCD, DUSP16, RAB11FIP1, PI4KB, DPY19L2, CERS5, MAP1A, SLC24A3, RAB28, PALS1, SEPTIN1, DARS2, UBQLN2, FZD7, PTPN21, EHD4, RIC3, BCL2A1, INVS, GANAB, CEP192, ADAP1, NUDT11, ENTPD1, C9orf72,
TOM1L1, UACA, IFNL3, MEIS1, JSRP1, GUCY2D, BBS4, ICA1, ASIC1, WIPF2, RPL36AL, PDE3B, CDC16, LST1, SLC39A7, RAB12, FOXD3, MYLIP, SLC29A3, TBXAS1, GPR78, SMURF1, KRIT1, PRMT2, LHB,
NFKB1, TMTC1, AP1S1, TNRC6A, STK25, MGAT3, LXN, SPPL2A, DDX20, SUB1, EXD2, TRPM5, IL32, NCEH1, RAB4B, KLF1, LGALS8, VEGFB, CPSF1, TPM4, GIMAP5, ARHGAP4, TNPO2, MUC7, NISCH,
RPS28, CYP4B1, DKC1, NMNAT1, PDE4B, GSTT2B, ENPP2, TDRKH, GRIA3, PCLO, GRIK4, PIP4K2A, DUSP5, TXK, TTL, HCN4, VCPIP1, PHLPP1, SLC29A2, ZBTB20, TAF15, CASP5, G3BP2, CAVIN4, NUP107,
TMEFF2, SLC25A23, RTN4R, PKP4, SYT5, CRHR2, SIAE, NOCT, HSH2D, INSC, RAB24, RPL23A, SLC45A2, DNAJB11, PAX7, ST6GALNAC1, PSTPIP1, GPR135, PDGFA, ATP8B1, PID1, AHCYL2, VAV3, WNK4, COL2A1,
EFNA1, MAGEA1, MTMR3, CMAS, STARD3, STAC, PANX2, TMPRSS2, RGS19, PTBP2, KIR2DS4, MAPKAPK5, LGALS9, GPR83, SRPK1, F13A1, RNMT, MYH1, VPS52, RAP2A, CYB5R2, TXNDC12, CPSF4, CTRC, ORM1,
ZC3H12A, PLA2G4C, RHOA, SLC17A9, GGN, TNFRSF10C, SYT6, CTNNA1, CILK1, RAD50, SNF8, ACOT12, SEC24A, HIF3A, FXYD5, RGMA, SPRY1, NGLY1, GET1, EIF3M, TBC1D4, SLC15A4, UCK2, USP2, CKS1B,
REG1A, WASHC5, CAPZA1, PAPPA, NPL, FITM2, CTNND2, G6PC2, BCAP29, PDSS2, VSNL1, TROAP, PIWIL4, DYNC1I2, HES1, AADAC, AHSA1, IRS4, GBX1, SLC71A2, CRIP1, SRM, LAMA2, RPE, GRM7,
BTD, GOLM1, ABL2, AMOTL1, SLC49A4, CEACAM3, ATP6V1A, BCAR1, IHH, LPCAT1, YWHAQ, WNT2B, GPAA1, CNGA3, HSPA14, ACRBP, SELENOT, SAR1B, MAF1, EPHB3, RFC2, PREB, PHEX, ITGA3, RNF11,
SPRY2, DENND2B, CABP1, KEL, MIA3, UCKL1, GAS2, SYT11, VPS37A, RNF139, FUCA2, SOCS1, XG, MYO1A, PNPLA3, PSPH, RND1, KRT1, LBP, B4GALNT2, HDAC7, EDC4, DAZAP1, ADH7, HPS6,
JPT2, CAMK2A, USP5, RNF112, HSF2, GRM4, SPPL2C, IFT88, ULK2, DYRK1B, SNRPA, MYH2, SSR2, DCTD, SIVA1, PAF1, BTG3, TUBE1, PDLIM3, CACNA1G, GSK3A, PPBPP1, GAL3ST1, NCF4, SKI,
DDHD1, SPAG11B, STIL, TUBGCP2, PGK2, CABP2, UBE2I, FERMT1, NFS1, MLEC, FN3K, MNT, LCLAT1, PIGT, AKAP4, SLC18A1, YWHAZ, ARC, CSAD, PTPRZ1, POFUT2, SLC30A7, TCF7L2, COG3, BOLL,
SNRNP70, CFL2, BCL2L10, LCN1, REV3L, CHRM2, MLC1, LILRA2, CYB5R1, ADGRB1, AQP6, CST1, ENDOU, CDO1, TOP2A, SPRYD3, XPC, TRIM55, PLCB2, GPN1, ODF2, ACTR2, ACP6, ADD3, NID1,
RAMP1, MAP1LC3C, RCE1, RACGAP1, AMOT, NNAT, KRT38, NMS, SLC5A8, AGTRAP, TBX22, ERAS, PHACTR1, CREB3L2, SLC25A28, TPPP, MBNL1, CLTB, LRRFIP1, VANGL2, PIGM, TMEM259, WNT10A, ARR3, PTTG1,
SIX4, OXGR1, CSPG4, GSTM5, GPX8, HGSNAT, RIDA, CYB5B, A1CF, TOP2B, C20orf144, BLOC1S5, PYM1, ICAM5, CEP290, S1PR1, CD300LF, SPAG11A, TRHDE, LARGE1, FUNDC1, SSPN, SEC16A, PFDN4, MRPL12,
NOX3, PRELID1, FFAR4, PPP1R1B, HNF1B, ABCB8, KCNJ16, ST14, COG6, CNGA2, EDF1, MTHFD2, PORCN, HLA-DRB5, STRAP, LTC4S, AHCYL1, SLC25A31, ITPKB, SH3GL1, RPL38, CCT2, GNL1, CYP4F3, PUS1,
SLC22A6, VANGL1, NLRP2, LARS2, WNT11, CLEC4M, HAS2, TSLP, RUNX1T1, EXOSC2, TDG, FLVCR1, RAB26, PTPRM, PGLYRP1, NEK1, PAPOLB, PPP1R3A, TMC6, ERN2, LPIN2, CX3CR1, PIGC, DEFB1, SLAMF7,
DNAJB4, CDR1, TOR1A, STX11, SYNGR2, ZFPM1, HTN3, NLRP4, MYOF, CD70, CCT8, GSTM4, WTIP, MMS19, PLSCR1, XPA, SLC39A8, CD207, ANO6, LIF, TACC3, OFD1, LCAT, PSMB10, SLC34A1,
SYNJ2BP, ARFGAP3, ELOVL6, CDNF, DUSP4, NDFIP1, PADI4, ING1, NR4A1, COQ3, BLOC1S3, SLC39A14, EXO1, E2F5, MICB, C1S, SCN1A, CLASP2, TTC8, MLST8, KHDRBS3, GJA3, TXNDC5, RSL24D1, PIGL,
YBX3, CCL20, HACL2, TJP3, CALHM1, UPRT, GGCX, APBA1, VPS41, KCNAB3, CHCHD3, CPA4, C1R, CRISP2, USP4, ITGAX, HSD17B1, CPA2, ADORA3, IPO8, ID4, SCAMP3, RBL2, SNTA1, SLC22A5,
DHCR24, TNFSF8, NLGN3, SNRK, OSBP2, ALDH1A3, STRADA, BANK1, BCL2L2, AS3MT, MGRN1, SLC4A2, ACD, SYNRG, CLSTN1, PROCR, TMSB10, PNMA1, SYBU, SULT1C3, RAB20, UNC45B, ERI1, GYS1, WAPL,
PSCA, SLC25A5, GRIK1, GNB5, TDRD7, BASP1, DNMT3A, GSTT2, APIP, NSUN5, TAF1, FAF1, ACSL5, JPH4, NLRP12, CLIC2, ALDH6A1, NFX1, SLC30A2, CCL1, CYBRD1, HBS1L, FRAT1, NCOA1, NTN1,
KCNK2, PADI6, CROT, CX3CL1, ATP6V1D, CRYM, DHX29, TNP2, SERPIND1, RAMP2, CUTA, CNTROB, SLC27A5, EPHB1, CEP55, SCGN, NLRC5, USH1C, ADRA2B, SLC25A24, CTAG2, POLA1, SLC25A14, AMBN, DLC1,
KLF6, EREG, SH3BGRL3, TP53AIP1, PUM1, BICD2, MRPL49, GABRG2, DLL4, RLBP1, CCNG1, SPTBN4, DLG3, PPL, FAM3C, CCL19, RECQL4, PIP5K1B, GSC2, INPP1, DGKG, COX15, ARFGAP2, PFAS, S100A2,
GABPA, SLC46A1, DFFA, ADAM22, ATXN7, POLR2G, HJV, SLC12A7, PABPC4, KIFBP, BNC1, AFG2A, MUC16, ABRA, TDRD6, RRAGB, FCAR, FNDC3A, CDK7, RNF135, TMEM70, UCK1, GLYCTK, C19orf12, PRKACA,
ARFGEF2, LPP, FSIP1, HIF1AN, NSA2, TPSG1, AQP9, MECR, BACH2, REXO2, GBP1, TAP2, MRPS12, ELN, MLKL, ALG12, ICAM2, ARFIP2, FITM1, MYCL, RBM8A, RPGR, TRIM36, DUSP3, CADPS2,
LPCAT2, DUSP7, HLA-DQB3, ALG1, HERC1, CD53, PSD, GSPT1, SKAP1, MIR17, NLRP6, SYNPO2, IQGAP2, CDK20, CCNF, ANKRD49, VPS72, OAZ3, BARD1, CALR3, COQ4, C1GALT1C1, IFNL1, LTK, PEA15,
CAPS2, ALG8, GNRH2, KYNU, FOLR2, FOXP1, KCNMB1, PKP2, ULBP2, MIR210, ARHGEF7, IRAG1, DNA2, SEMA6C, CHORDC1, KIF5C, DUSP8, SEC11A, PXT1, UQCRB, DPYSL3, AADAT, NBPF8, PATJ, RARS2,
GMCL1, EMP1, GLRX3, MCOLN3, NUDT9, VIPAS39, C1QTNF5, CCL17, KIF3B, ABCF2, DSG2, PTRH2, GREM2, PPP1R3C, FGF23, PAK2, SLC28A1, IFT20, MTMR4, S1PR3, STARD5, COX18, SLC39A6, DPEP1, RNASEH1,
AGK, PSG5, EPHA3, NEFH, KCNB1, KLK13, ADAM9, RTN2, DDB1, AKAP9, PZP, TACSTD2, SLC6A6, IGHV5-51, CTBS, MT1X, P3H1, MAPK10, NCKAP1, DESI2, SMAD6, NDUFA10, DARS1, RPL37A, FXYD2,
STEAP3, TNFRSF8, CARTPT, HOMER2, ADAM19, KIF16B, SLC25A15, TUBGCP4, NDE1, CD1A, PCCB, CLP1, DKKL1, LRIG1, EFEMP1, COPG1, TDRD9, TNIP1, TRIT1, DDN, CDH23, CYSLTR2, ITGB3BP, JMY, AHSP,
SLC52A3, UQCRC1, CCNG2, NKX6-2, UGGT2, CCNA1, PRKD2, CATSPER1, PAG1, UBR4, SGK3, GCAT, DOK1, NASP, CXCL16, KRT10, FBXO7, HTR2C, EN1, CHAC1, LTB, CYFIP1, BMP6, COXFA4, LSM2,
REST, UQCRQ, CUL7, NAA30, GHRHR, GAMT, CSPG5, ARMC1, CYP51A1, TNFRSF25, RAD23A, YARS2, FCRL3, SDF2L1, MAP3K7, PON3, ELOVL5, SLA, ZAN, NBPF1, STOML2, IL5RA, RING1, CCNC, LMLN,
GIN1, PKHD1, OAZ2, PDE2A, CRX, ATP8A2, RNF13, ST3GAL1, FZD2, NR4A3, PLEC, SGMS1, ATP1B3, LAIR1, TCF7, ETV4, COX6C, RRAS2, TCP11, EIF2B3, EIF2A, HSD17B7, SMAD5, GLYATL1, STC2,
CADPS, CDKL5, ERG, TDP2, EPS15L1, ARVCF, UPK2, MTA1, YIPF5, FYCO1, PPT2, RAB15, USP7, SPATA16, AGAP1, FGF3, NT5M, ANKRD11, KIF20A, MAL, PFKP, NAP1L4, JAM3, FBXW8, SLC24A4,
UQCRH, DND1, RBM4, BRSK2, UBA5, GEMIN4, DIO2, BAG5, PPP1R8, PEX11A, OXCT2, FMN2, CHID1, BFAR, PEG10, C11orf58, UGT2B4, KCNJ13, ADAT2, EP300, REXO1L1P, H1-2, HDAC8, LMNB2, S1PR2,
KRT9, ATP6V1B2, GHSR, STPG1, AIMP1, MAP3K12, PLXNA1, PKP3, PNPO, FANCC, FUT5, CACNA1A, OR2AG1, MTIF3, SCIN, LGTN, ESPL1, NOP56, PGS1, SULT1C4, DPP10, HBZ, COMMD1, FUT6, TRAF7,
RAPH1, COX6B1, MIF4GD, ATG4D, GSX1, TMEM245, KIFAP3, ITSN2, GRHL1, TSSK2, FCSK, UBE2A, DACH1, LMTK1, FADS3, LMX1B, PPP1R15B, EEF1A2, LSS, DUOXA2, KIF5A, ZAR1, HERC2, DHX33, CELA3B,
PANX3, RASSF1, NME6, DENND1A, PDE1B, MPDZ, XYLT1, SERPINA2, SUFU, RNF5, TNRC6C, MAZ, MTX1, TMX3, PCDH1, ISCA2, ZPBP, ALG3, WWP2, NCF1C, TNKS, CCL15, HOOK1, PLAUR, ELOVL3,
POLR1C, PCDHGA10, UFC1, CUL9, TRAK1, CEMIP, PPFIBP2, KIFC1, ASAP1, ATG4A, PLAAT1, OTUB1, ALG11, RUVBL2, KCNIP4, MS4A1, CDKN3, TDP1, GALE, RRAGC, ARL8B, HINT1, ACMSD, LINS1, SEPTIN12,
FKBP1B, PTGR1, CRTAP, RXRB, DOCK5, BLOC1S2, SLC6A3, RAB36, AP1AR, SLC30A10, STAU2, ST3GAL4, TSC22D3, ACVR1B, CELF2, TXLNG, DSC2, SLC13A3, CRLS1, QTRT1, MYO5C, TIPE2, SLIRP, MELTF, ART3,
HPSE2, AKTIP, SMG6, MARCHF1, NBEA, TNFRSF18, CLEC6A, RGS10, FUT1, SLC25A25, TNFRSF6B, NHP2, MIR22, AMOTL2, PCCA, VCAN, PDK4, HTATIP2, SEZ6L2, NUP133, LOXL1, DNM3, ZNF436, CLDN16, UBE2L3,
MST1, LDLRAD4, XPR1, DERL3, DEFA5, ZFP36L1, ITGA7, HOOK3, PTPN7, HEPACAM, ABCC5, SCRT1, ELP3, POC1A, SELENOW, LRG1, RAB3GAP1, HNRNPM, NRL, CNOT6L, NAA35, DYRK3, HOXA1, DPYS, DGKB,
APC2, KLHL17, RAB29, NUS1, RNF115, OSBPL8, ACOT13, COL17A1, RALY, SNRNP27, RAB9A, CUL2, UBXN6, MBL2, RD3, MAP1S, CAVIN2, RASGRF1, CCIN, A2M, SYTL2, SMG1, TCL1B, DHCR7, MGARP,
PSMC4, SLC6A5, NDN, DEFA3, VPS53, MTNR1A, MTRF1, EXOSC8, EIF1, TECR, FUT7, TSKS, ST8SIA4, FABP2, ATCAY, UBE2D3, CLASP1, TNRC6B, COPZ1, SOX13, CTU2, PIK3R3, PRSS21, MCM7, SOX10,
BTLA, MAP9, NAV1, EGR2, SYMPK, CORIN, CPNE1, ZIC3, PPP2R2B, MIR25, POLR1H, DEK, TEP1, NCKIPSD, SRD5A2, GPAT4, ACY3, NECAP1, SH3RF1, CLEC11A, GKN1, ELOB, ADGRL4, GPAT2, MTFMT,
TMEM38A, CD8A, ATP6V1C1, NXN, SDF2, STK26, POU4F3, LRAT, DIRAS3, CMYA5, SERP1, CNOT7, AP1G2, CHRM1, KCNJ9, PIP5K1A, AAAS, WIF1, EXOC6B, ANGPTL6, GSTK1, TNFSF14, ARMC9, PPP1R13B, IGFBP5,
PLPP3, RAD23B, BLOC1S1, NLGN1, FCHO1, B4GALT3, B4GALT2, ZNF318, MACC1, PTK7, CD200, EIF2B4, PANK3, WDR48, SDC3, EBNA1BP2, BRSK1, SLC36A4, IGF2BP2, NEFM, OCM2, ASPM, SIX1, CSDE1, AZIN1,
THEM4, HNRNPAB, SGCG, TRAM1, OLA1, HTR3B, SLC25A38, ADI1, SCAMP5, FGF9, SLC39A2, ZFY, ELOC, WDFY3, EPAS1, SIX5, BLM, CNGB3, CD52, B3GNT3, SLCO4A1, NDFIP2, GMDS, MOCS3, EZH2,
APOA4, DUOXA1, SLMAP, FPGT, PPM1B, LTV1, ZC3H12D, EYA2, TDRD5, PDE6D, FUBP1, KIF4A, DAZAP2, TIMD4, PANK4, DCAF7, IRAG2, MRO, MON2, ALDH4A1, PLK3, PSG9, PPP3R2, CBLN1, PDZK1IP1,
RAB33A, P2RX3, RFX1, ARL6IP4, STK3, KLK5, CEP57, SPA17, NOP53, SNX18, UBP1, GRPR, HIPK3, PROX1, SKIC3, DUSP10, PPP1R2, DNAJC1, NCF1, AP1G1, TOM1L2, PARD3, GRM8, HAS3, LAMTOR1,
GCSAM, SFTPA1, SORBS1, MED12, DNASE1L3, POMP, LHPP, EIF4EBP3, QSOX1, GNAZ, PGAP1, RCHY1, SEPTIN14, TBC1D7, STX10, PRPS2, HTR2A, BMP1, CDC7, ANO2, EGOT, CDC20, PRX, PPP1R9B, NIPA1,
SCPEP1, OTX2, WNT7A, RANBP3, CRABP1, CCL22, GALNT3, CDK16, ARHGAP17, OGFR, FCRL1, TTBK2, NELL2, RNF19B, RPS27L, MTCH1, POU4F1, SDSL, KCTD7, FOXA1, POLD1, USP14, POLR1A, CDK5R1, MSI2,
RUVBL1, MINPP1, UGT2A3, GTF3C1, SIGMAR1, SLCO1B3, BHLHA15, POMT2, NFIX, UBE2J1, XPO4, ROCK2, PATL1, ERCC2, MAP4K1, MAFG, RBMS2, UPK1A, USP33, LYPLA2, FBLIM1, GTF2B, MAGEE1, MC5R, PIAS4,
ZFYVE27, TM4SF5, FGF8, PDE12, CYP4V2, NLRC3, BMI1, SLC22A2, RORA, TBR1, LIN28B, ADGRE2, BGN, FOXH1, NAA15, NKRF, CDC6, ARL2BP, TRIAP1, IFI35, FBN1, HSPA6, CCT6B, SNRPD1, VIT,
NMI, GPR17, SP3, SMARCA2, RBFOX1, SEPTIN10, ALG5, BCAS1, DHX36, POP5, RGS14, HSD3B2, ST3GAL5, AJUBA, CIP2A, MMAB, TRIM44, CDK5RAP2, PGP, IARS2, F8A1, F8A2, PLB1, RCAN2, SNX31,
SLC25A29, OR10T2, CLCN2, KIRREL3, SCYL1, PSME3, BATF2, CER1, NOL9, FBXO44, PODN, PRG1, LARGE2, RSPH6A, KRTAP1-3, LRRC25, MEI1, KIN, PPCS, ABI3, KIF13B, KRTAP1-1, BIN2, SLC50A1, TPRG1L,
PDCD11, THUMPD1, EPRS1, NOP2, RSPH4A, SLC1A7, BIN3, TMC1, POP4, GFRA1, VRK1, TUBB2A, WDR20, NR6A1, NOL3, JPH3, TNP1, ZNF80, TUB, WDR5, PRM2, DHRS7C, RCC2, CACNA1C, GDF11,
TMEM109, MTMR14, TMEM64, BPIFB3, CHERP, SPSB1, PRAC1, CACNA2D1, LSM5, UROC1, MRPS21, COLEC12, CACNB1, CACNA1H, CACNG1, LRRC10, GJD3, MIR181C, TGM4

Set: cytoplasm
All of the contents of a cell excluding the plasma membrane and nucleus, but including other subcellular structures. (Gene Ontology, GO_0005737)
